Set: 5HT2 type receptor mediated signaling pathway Homo sapiens P04374
Species: Homo sapiens
Database: Enrichr library Panther 2016
Set type: genes taking part in a curated pathway
Resource: http://www.pantherdb.org/pathway/

Genes (46):
- CACNA1C (calcium voltage-gated channel subunit alpha1 C)
- CACNA1D (calcium voltage-gated channel subunit alpha1 D)
- CACNA1F (calcium voltage-gated channel subunit alpha1 F)
- CACNA1S (calcium voltage-gated channel subunit alpha1 S)
- CACNB1 (calcium voltage-gated channel auxiliary subunit beta 1)
- CACNB2 (calcium voltage-gated channel auxiliary subunit beta 2)
- CACNB3 (calcium voltage-gated channel auxiliary subunit beta 3)
- CACNB4 (calcium voltage-gated channel auxiliary subunit beta 4)
- GNA11 (G protein subunit alpha 11)
- GNA14 (G protein subunit alpha 14)
- GNAQ (G protein subunit alpha q)
- HTR2A (5-hydroxytryptamine receptor 2A)
- HTR2B (5-hydroxytryptamine receptor 2B)
- HTR2C (5-hydroxytryptamine receptor 2C)
- KCNK3 (potassium two pore domain channel subfamily K member 3)
- KCNK9 (potassium two pore domain channel subfamily K member 9)
- PLCB1 (phospholipase C beta 1)
- PLCB2 (phospholipase C beta 2)
- PLCB3 (phospholipase C beta 3)
- PLCB4 (phospholipase C beta 4)
- PLCD1 (phospholipase C delta 1)
- PLCD4 (phospholipase C delta 4)
- PLCE1 (phospholipase C epsilon 1)
- PLCG1 (phospholipase C gamma 1)
- PLCG2 (phospholipase C gamma 2)
- PLCZ1 (phospholipase C zeta 1)
- PRKCA (protein kinase C alpha)
- PRKCB (protein kinase C beta)
- PRKCD (protein kinase C delta)
- PRKCE (protein kinase C epsilon)
- PRKCG (protein kinase C gamma)
- PRKCH (protein kinase C eta)
- PRKCI (protein kinase C iota)
- PRKCQ (protein kinase C theta)
- PRKCZ (protein kinase C zeta)
- SLC18A1 (solute carrier family 18 member A1)
- SLC18A2 (solute carrier family 18 member A2)
- SLC6A4 (solute carrier family 6 member 4)
- SNAP23 (synaptosome associated protein 23)
- SNAP25 (synaptosome associated protein 25)
- SNAP29 (synaptosome associated protein 29)
- STX3 (syntaxin 3)
- VAMP1 (vesicle associated membrane protein 1)
- VAMP2 (vesicle associated membrane protein 2)
- VAMP3 (vesicle associated membrane protein 3)
- VAMP8 (vesicle associated membrane protein 8)
